microRNA set: CASP1
Species: Homo sapiens
Database: miEAA, miRTarBase mature

microRNAs (9):
- hsa-miR-1236-3p
- hsa-miR-202-5p
- hsa-miR-337-3p
- hsa-miR-34a-5p
- hsa-miR-412-3p
- hsa-miR-4712-3p
- hsa-miR-6515-3p
- hsa-miR-6754-3p
- hsa-miR-6837-3p
